AFF4 (Homo sapiens): relations recorded in MSigDB transcription factor motif sets

AFF4 has its expression controlled by ARNT; ATF1; ATF2; ATF3; CREB1; E4F1; EN1; JUN; LEF1; MAX; MEF2A; MYB; MYC; MYOD1; NF1; NR1H4; PAX3; PAX4; REPIN1; RUNX2; SP1; SREBF1.